Microsporidiosis
Homo sapiens, Enrichr library Rare Diseases AutoRIF ARCHS4 Predictions

Set type: genes associated with a disease
Resource: https://amp.pharm.mssm.edu/geneshot/

Genes (200):
ABCD1, ACOD1, ACSL1, ADAM8, ADGRE2, ADORA2A, ADPRH, AMPD3, AP5B1, APOBR, AQP9, ARAP1, ARHGAP30, ARID5A, ARRB2, ATF5, BCL3, C1QC, C3AR1, C5AR1, CAPG, CCR1, CCR5, CCRL2, CD14,
CD163, CD274, CD4, CD40, CD68, CEBPB, CH507-9B2.1, CHST11, CREG1, CSF1R, CSK, CTSB, CTSH, CTSS, CTSZ, CYBA, CYBB, CYTH1, CYTH4, DHX58, DOCK2, EFHD2, EHBP1L1, EHD1, ELF4,
ELL, EMILIN2, EPOP, FCER1G, FCGR2B, FCGRT, FERMT3, FGR, FLVCR2, FMNL1, FTL, GBP2, GM2A, GMIP, GNAI2, GPR132, GPR84, GPSM3, GRAMD1A, GRN, HCK, HCLS1, HELZ2, HLA-A, HLA-B,
ICAM1, IFI30, IFIH1, IFNGR2, IL10RA, IL15RA, IL1RN, IL27, IRAK2, IRF5, IRF7, ISY1-RAB43, ITGAX, LACTB, LAP3, LAPTM5, LCP1, LCP2, LGALS9, LILRB1, LILRB2, LILRB3, LILRB4, LITAF, LSP1,
LYN, MAN2B1, MAP2K3, MAPKAPK2, MGAT1, MMP19, MOB3C, MSC, MX2, MYO1G, MYO9B, NADK, NCF1B, NCF1C, NCF2, NCKAP1L, NFKB1, NFKB2, NFKBIE, NINJ1, NIPAL4, NOD2, NPL, OAS2, OASL,
OGFR, OSCAR, PARP10, PARP12, PFKFB3, PIK3AP1, PIK3R5, PILRA, PIM3, PLAUR, PLEKHO1, PLEKHO2, PPM1M, PPP1R18, PRKCD, PSAP, PTPN1, PTPN6, RAB35, RAB7B, RAPGEF1, RASSF5, RELB, RHOG, RIN3,
RNF19B, RPS6KA1, SBNO2, SH3BP1, SIGLEC1, SIGLEC9, SIRPA, SLAMF1, SLAMF7, SLC15A3, SLC2A6, SLC43A2, SLC43A3, SMAP2, SOCS1, SOCS3, SPHK1, SPI1, SQOR, SRC, STAT5A, STAT6, STK40, STX11, STXBP2,
TAP1, TCIRG1, TFEB, TGFB1, THEMIS2, TICAM1, TLR2, TLR8, TNFAIP2, TNFAIP8, TNFRSF14, TNFRSF1B, TNFSF9, TNIP1, TOM1, TRAF1, TRIM25, TSPAN33, TYMP, TYROBP, UNC93B1, VASP, VAV1, WAS, ZC3H12A
